Transcription factor: Creb3l4 (cAMP responsive element binding protein 3-like 4)
Species: Mus musculus
Database: DoRothEA, low-confidence levels D and E
Confidence scale: A (highest, curated) to E (lowest, predicted from motifs or co-expression)

Confidence E, positive mode of regulation (607):
0610030E20Rik, 1700003E16Rik, 1700030K09Rik, 2610028H24Rik, 2810459M11Rik, 3110040N11Rik, 4930544D05Rik, 4931414P19Rik, 4933405L10Rik, 6820408C15Rik, Aaas, Abcb9, Abhd1, Abhd11, Abhd14b, Abtb1, Acaa1a, Acaa1b, Acad10, Acad12, Acbd4, Acbd6, Acd, Acp6, Acsf3,
Acsm1, Acss1, Acy1, Acy3, Adamts13, Adck2, Adck5, Afmid, Agbl2, Alkbh6, Ang, Ang2, Ang4, Ang5, Ang6, Ankmy1, Ankrd16, Ankrd24, Ankzf1, Anxa9, Ap1g2, Ap4b1, Arfgef3, Arfip2, Arhgef38,
Armc7, Astn2, Atf6b, Atf7ip2, Atp5if1, AU040320, B020011L13Rik, Baiap2l2, Baiap3, BC024978, Bcat2, Bcs1l, Bend3, Bend5, Bivm, Bpnt2, Bscl2, Btbd2, Btbd8, C130074G19Rik, C1qtnf6, Cacna1f, Calu, Cant1, Card14,
Casp7, Catsper2, Cbr3, Cc2d1a, Ccdc125, Ccdc15, Ccdc24, Ccdc28a, Ccdc61, Ccdc74a, Cchcr1, Ccl28, Ccnjl, Ccno, Ccs, Cdk10, Cdk5rap3, Cers4, Ces3a, Ces3b, Cfap20, Cgref1, Chad, Chdh, Chek1,
Chek2, Chid1, Chkb, Chrm1, Ciao2a, Clip1, Cln3, Clns1a, Cnnm3, Cnnm4, Cnpy2, Cog4, Commd3, Commd4, Cops7b, Copz1, Coq4, Coq5, Coq8b, Coro1c, Cplane2, Cracr2a, Cracr2b, Cstpp1, Ctps2,
Cuedc2, Cul7, Cux2, Cxxc1, Cyb561, Cyb5d2, Cyhr1, D2hgdh, Dalrd3, Dcakd, Dcst1, Dcst2, Ddb2, Decr2, Degs1, Degs1l, Degs2, Dennd6b, Dffb, Dhx58, Dlec1, Dlg3, Dnajb5, Dnajc12, Dnajc4,
Dnal4, Dph5, Dram2, Drc4, Dtx2, Dtx4, Dusp28, Dut, Dynlrb2, Ebpl, Eci1, Eci2, Eci3, Edem2, Efna4, Ehmt2, Eif2d, Elapor1, Emid1, Enkd1, Enpp5, Entpd8, Ephx2, Epn3, Erbb2,
Ercc3, Ercc5, Ergic3, Erp29, Etfb, Etfbl, Faah, Fah, Fahd2a, Fam111a, Fam131a, Fam174b, Fam221b, Fam227b, Fam3a, Fam47e, Fam98c, Fance, Fancg, Fastk, Fbf1, Fbxl8, Fbxo24, Fbxo46, Fcsk,
Fer1l5, Fermt2, Fggy, Fmo5, Folh1, Foxa1, Fsaf1, Fuz, Fzr1, Galnt7, Galt, Garin5a, Gcdh, Gchfr, Gcnt1, Gdf9, Gemin8, Ggt1, Ghdc, Gjb1, Gle1, Gmnn, Gmppa, Gmpr2, Gnmt,
Golm1, Golt1a, Gpr108, Gramd1c, Grin1, Grtp1, Gss, Gstk1, Gsto2, Gstz1, Gtf3c5, Gtpbp3, Gusb, H2aj, Haus4, Haus5, Hdac1, Hdac10, Hdac11, Hddc3, Hid1, Hint2, Hmgb2, Hmgcl, Hmgn1,
Hmgn3, Homer2, Hook2, Hsd17b8, Hykk, Idua, Ift122, Ift140, Ift46, Ing4, Ints4, Ints9, Ip6k2, Irf3, Irf4, Kat2a, Kbtbd3, Kcnn4, Kdelr3, Kif12, Kif22, Klc4, Klhdc3, Klhdc9, Klhl32,
Klhl35, Kmt5c, Kpna2, Krtcap3, Lcmt1, Lcn12, Letmd1, Lias, Lig1, Lmntd2, Lrrc26, Lrrc27, Lrrc37a, Lrrc45, Lrrc51, Lrrc75b, Lrrfip1, Lta4h, Magix, Man1b1, Map2k5, Mapk3, Mapk8ip2, Mapre1, Mcm7,
Men1, Mettl25b, Mettl27, Mgmt, Mindy1, Misp3, Mks1, Mlec, Mlph, Mmab, Mogs, Morn1, Morn4, Mov10, Mpi, Mrpl43, Mrps18b, Mst1, Mta3, Mtarc2, Mthfsd, Mutyh, Mvk, Myl6b, Myo19,
Mzb1, Napsa, Ncald, Ncapd2, Ncmap, Ndrg2, Neil1, Nek8, Nelfcd, Nfs1, Nipsnap1, Nit1, Nmnat3, Nmral1, Nmrk1, Noxa1, Nprl2, Nr1h3, Nudt14, Nudt16l1, Nudt2, Numa1, Nup210, Nupr2, Oard1,
Opn1sw, Orai3, Osbpl7, P2rx4, P4htm, Pabpc1l, Paip2b, Pak4, Pan2, Parp16, Patz1, Pced1a, Pcp2, Pcsk4, Pcyox1l, Pde6b, Pdia5, Pdrg1, Pex6, Pgap2, Pgm3, Pigp, Pigu, Pih1d1, Pik3ip1,
Pla2g6, Plpp5, Pnpla7, Podxl2, Poll, Polm, Pop5, Ppfibp2, Ppox, Ppp1r16a, Ppp1r3e, Ppp2r3d, Primpol, Prkcsh, Prkcz, Prmt7, Proca1, Prom2, Prpsap1, Prr36, Prxl2b, Psmb8, Psme2, Psme2b, Ptov1,
Ptpn11, Ptpn18, Pycr1, Rab13, Rab26, Rabep2, Rac3, Rad9a, Rap1gap, Rassf7, Rbm4b, Recql5, Reep4, Reep6, Retreg3, Rfxank, Rgl2, Rgs14, Rhd, Rhpn2, Ribc1, Rnaset2a, Rnaset2b, Rnpep, Rogdi,
Rpa3, Rpl11, Rpl22, Rpl31, Rpp25l, Samd10, Samd13, Sarm1, Sbk1, Scrn2, Sdccag8, Sdhaf4, Sdsl, Sec11c, Sec23a, Sel1l3, Sema4g, Sema6c, Serp2, Sez6l2, Sfxn2, Sgsm3, Sh3glb2, Sh3yl1, Siae,
Sidt2, Sirt3, Slc12a8, Slc13a3, Slc16a14, Slc22a17, Slc27a1, Slc29a2, Slc33a2, Slc35a1, Slc35d2, Slc35e2, Slc35h1, Slc37a4, Slc43a1, Slc43a2, Slc44a3, Slc44a4, Slc45a3, Slx4ip, Smim10l2a, Smpd3, Smug1, Snorc, Sord,
Spaca9, Spag8, Spdef, Spire1, Spmip4, Sppl2b, Srgap3, Ssh3, Ssr4, Stard10, Stat2, Stkld1, Stpg1, Stpg3, Stx12, Styxl1, Sugp1, Sult2b1, Swi5, Swsap1, Syne4, Syt7, Tapbpl, Tarbp2, Tars2,
Tbc1d17, Tbc1d24, Tbx6, Tcea3, Tctn2, Tdp1, Tecpr1, Tecr, Tent5c, Tesk2, Tesmin, Tex264, Tfap4, Thbs3, Thop1, Thyn1, Tkfc, Tle6, Tm7sf2, Tmc4, Tmco4, Tmco6, Tmed3, Tmem101, Tmem107,
Tmem116, Tmem139, Tmem141, Tmem143, Tmem175, Tmem179b, Tmem184a, Tmem205, Tmem219, Tmem25, Tmem256, Tmem42, Tmem79, Tmem91, Tmem94, Tmem98, Tmprss3, Tmub2, Tnfrsf14, Tnk1, Tonsl, Tor2a, Tprn, Tradd, Traip,
Trappc2l, Trappc6a, Trim36, Trim41, Trim45, Trim65, Trim68, Trmt2a, Trpm4, Tsc22d4, Tsga10, Tspan8, Tssk6, Tstd1, Ttc6, Ttll1, Tubb6, Tut1, Txnrd2, Tysnd1, Ube3d, Unk, Unkl, Vill, Vipas39,
Vps9d1, Vrk3, Vsig10, Wbp1, Wdr1, Wdr54, Wdr83, Wdr93, Yipf2, Yipf3, Ypel3, Ywhag, Zc3h6, Zcwpw1, Zer1, Zfand3, Zfp13, Zfp141, Zfp385c, Zfp386, Zfp62, Zfp688, Zfp691, Zfp719, Zfp78,
Zfp839, Zfp956, Zfy1, Zfy2, Zfyve19, Zmynd12, Znhit1
